microRNA set: racemase and epimerase activity, acting on carbohydrates and derivatives (GO:0016857)
Species: Homo sapiens
Database: miEAA, GO Annotations indirect mature

microRNAs (27):
hsa-miR-3616-5p, hsa-miR-562, hsa-miR-519a-3p, hsa-miR-142-3p, hsa-miR-636, hsa-miR-3929, hsa-miR-30d-5p, hsa-miR-4473, hsa-miR-512-3p, hsa-miR-484, hsa-miR-30e-5p, hsa-miR-519c-3p, hsa-miR-520f-3p, hsa-miR-30b-5p, hsa-miR-573, hsa-miR-218-5p, hsa-miR-143-5p, hsa-miR-30a-5p, hsa-miR-485-5p, hsa-miR-302c-3p, hsa-miR-30c-5p, hsa-miR-4263, hsa-miR-519b-3p, hsa-miR-576-5p, hsa-miR-4795-5p,
hsa-miR-4478, hsa-miR-6884-5p
